Organism: Pseudomonas aeruginosa PAO1
Source: Gene Ontology annotations
Aspect: molecular function
Evidence codes: IBA biological aspect of ancestor

Genes annotated directly (1):
- cysH: enables, IBA

GO term: adenylyl-sulfate reductase activity
Catalysis of the reaction: A + AMP + 2 H+ + sulfite = adenosine 5'-phosphosulfate + AH2.
Identifier: GO:0009973
Parent terms: is a oxidoreductase activity, acting on a sulfur group of donors
